Organism: Homo sapiens
Source: DGIdb

Targets (4):
- ADRB1 (adrenoceptor beta 1): DTC
- ADRB2 (adrenoceptor beta 2): DTC
- ADRB3 (adrenoceptor beta 3): inhibitor; GuideToPharmacology
- HTR1A (5-hydroxytryptamine receptor 1A): TTD

Compound: TERTATOLOL
